Organism: Bos taurus
Source: Gene Ontology annotations
Aspect: biological process
Evidence codes: IEA electronic annotation

Genes annotated directly (1):
- PAFAH1B1 (platelet activating factor acetylhydrolase 1b regulatory subunit 1): involved in, IEA

GO term: establishment of planar polarity of embryonic epithelium
Coordinated organization of groups of cells in the plane of an embryonic epithelium, such that they all orient to similar coordinates.
Identifier: GO:0042249
Parent terms: is a establishment of planar polarity
